Compounds and their targets, Probes & Drugs
Organism: Homo sapiens

PD235309: KRAS (covalent; biochemical pActivity 5.82; cellular pActivity 5.82)
PD234787: KRAS (covalent; biochemical pActivity 5.83)
PD168307: KRAS (covalent; biochemical pActivity 5.99)
PD235075: KRAS (covalent; biochemical pActivity 6.03)
PD138212: KRAS (covalent; biochemical pActivity 6.04)
PD235316: KRAS (covalent; biochemical pActivity 6.09)
PD235080: KRAS (covalent; biochemical pActivity 6.11)
PD235313: KRAS (covalent; biochemical pActivity 6.15; cellular pActivity 6.16)
PD225064: KRAS (covalent; biochemical pActivity 6.19)
PD235082: KRAS (covalent; biochemical pActivity 6.19)
PD168370: KRAS (covalent; biochemical pActivity 6.2)
PD235067: KRAS (covalent; biochemical pActivity 6.33)
PD168343: KRAS (covalent; biochemical pActivity 6.36; cellular pActivity 6.66)
PD235318: KRAS (covalent; biochemical pActivity 6.37)
PD235307: KRAS (covalent; biochemical pActivity 6.3; cellular pActivity 6.3)
PD235314: KRAS (covalent; biochemical pActivity 6.3; cellular pActivity 6.3)
PD168413: KRAS (covalent; biochemical pActivity 6.41)
XY-02-082: KRAS (covalent; biochemical pActivity 6.42)
PD138249: KRAS (covalent; biochemical pActivity 6.42)
PD138247: KRAS (covalent; biochemical pActivity 6.43)
PD235081: KRAS (covalent; biochemical pActivity 6.43)
PD235070: KRAS (covalent; biochemical pActivity 6.46)
PD235078: KRAS (covalent; biochemical pActivity 6.47)
PD168336: KRAS (covalent; biochemical pActivity 6.47; cellular pActivity 5.75)
K-Ras(G12C) inhibitor 12: KRAS (covalent; biochemical pActivity 6.49; cellular pActivity 5.25)
PD138255: KRAS (covalent; biochemical pActivity 6.55)
PD225058: KRAS (covalent; biochemical pActivity 6.55)
PD225055: KRAS (covalent; biochemical pActivity 6.57)
PD235079: KRAS (covalent; biochemical pActivity 6.59)
PD168366: KRAS (covalent; biochemical pActivity 6.66; cellular pActivity 7.28)
PD168341: KRAS (covalent; biochemical pActivity 6.66; cellular pActivity 7.33)
PD168411: KRAS (covalent; biochemical pActivity 6.68)
PD168376: KRAS (covalent; biochemical pActivity 6.7; cellular pActivity 6.9)
PD235069: KRAS (covalent; biochemical pActivity 6.8)
PD168408: KRAS (covalent; biochemical pActivity 6.82)
PD168354: KRAS (covalent; biochemical pActivity 6.82; cellular pActivity 7.25)
PD235322: KRAS (covalent; biochemical pActivity 6.85; cellular pActivity 6.85)
PD234800: KRAS (covalent; biochemical pActivity 6.86)
PD234797: KRAS (covalent; biochemical pActivity 6.87)
PD168415: KRAS (covalent; biochemical pActivity 6.88)
